positive regulation of protein sumoylation
Gallus gallus, Gene Ontology annotations

Any process that activates or increases the frequency, rate or extent of the addition of SUMO groups to a protein.

Identifier: GO:0033235
Synonyms: positive regulation of sumoylation
Parent terms: is a regulation of protein sumoylation; is a positive regulation of protein modification by small protein conjugation or removal
Regulates: positively regulates protein sumoylation
Aspect: biological process
Evidence codes: IEA electronic annotation

Genes annotated directly: involved in, IEA (7):
- PIAS4 (protein inhibitor of activated STAT 4)
- RWDD3 (RWD domain containing 3)
- UBA2 (ubiquitin like modifier activating enzyme 2)
- ARNT (aryl hydrocarbon receptor nuclear translocator)
- GNL3 (G protein nucleolar 3)
- PIAS3 (protein inhibitor of activated STAT 3)
- MUL1 (mitochondrial E3 ubiquitin protein ligase 1)
